Relations of Homo sapiens POLH in MSigDB transcription factor motif sets, through Pathway Commons

POLH has its expression controlled by ELK1; ETS2; GABPA; GABPB2; GFI1; GTF3A; MTF1; MYB; MYC; NRF1; SP1; TCF3; TFDP1.